GO term: steroid 11-beta-monooxygenase activity
Species: Mus musculus
Database: Gene Ontology annotations
Description: Catalysis of the reaction: a steroid + reduced adrenal ferredoxin + O2 = an 11-beta-hydroxysteroid + oxidized adrenal ferredoxin + H2O.
Identifier: GO:0004507
Synonyms: steroid 11-beta-hydroxylase activity
Parent terms: is a steroid hydroxylase activity; is a oxidoreductase activity, acting on paired donors, with incorporation or reduction of molecular oxygen, reduced iron-sulfur protein as one donor, and incorporation of one atom of oxygen
Aspect: molecular function
Evidence codes: IBA biological aspect of ancestor; IDA direct assay; IEA electronic annotation; ISO sequence orthology

Genes annotated directly (2):
- Cyp11b2 (cytochrome P450, family 11, subfamily b, polypeptide 2): enables, IDA PMID:1686470; IDA (part of mineralocorticoid biosynthetic process) PMID:1686470; IDA PMID:8645611; IEA; 2 more
- Cyp11b1 (cytochrome P450, family 11, subfamily b, polypeptide 1): enables, IDA (occurs in mitochondrial inner membrane) PMID:10671188; IDA (part of cortisol biosynthetic process; occurs in mitochondrial inner membrane) PMID:10671188; IDA (part of glucocorticoid biosynthetic process; has output corticosterone) PMID:1686470; IDA PMID:30018003; 2 more
